Organism: Homo sapiens
Source: ChEA3 tissue library, retina
Content: genes co-expressed with the factor in samples of this tissue

Co-expressed genes (300):
LCN2 GHSR ERFE TM4SF19 FAM25A PTPRH IL6 AREG UPP1 ERBB3 MOCOS TRIML2 RAB19 FLNB CDCP1 GDF15 RPL12P14 RP4-803A2.2 AC016831.6 MARK3P3 RP11-49I11.2 CXCL8 NIBAN1 HOXD8 RP11-50I19.1
HSPE1P26 NEURL3 RP11-49I11.3 NBEAP3 IGFL1P2 SACK1G RP1-169P22.2 RP11-96C23.12 TM4SF19-DYNLT2B RP11-713C19.1 RP11-456N14.6 AC013467.1 PRKAG2 SLC10A5P1 PABPC1L MAGOH3P NANOGP9 SLFNL1 LA16C-60H5.7 C15orf62 AC068491.3 RP11-670E13.3 RP11-191L9.5 MARK2P17 EID3
RP11-467L13.5 CLDN4 HSPA5 FLCN EREG RESF1 PIP5KL1 RP11-28B23.1 PPIAP16 DPPA2P4 PSORS1C2 WNT4 ARHGEF34P CTD-2372A4.1 CDC42P1 RP3-391O22.3 TYMP SLC38A7 WFDC5 MOB3C YARS1 SQSTM1 STK4 ABCC3 RP11-1029F8.1
MKNK2 HYOU1 HOXD9 SNX9 PPL RP11-536C10.5 RP11-210K20.6 NFAT5 DUXAP8 CTD-2552B11.3 PSD4 CTD-2396E7.7 BCAR3 ADM2 IL18R1 RP11-466H18.1 MARK2P6 PAQR7 OSMR RP11-87N3.6 TRIB3 RP11-723C11.2 SLCO4A1 RPS5P2 RP11-647O20.1
WNT7B SMCR8 RP11-268G12.2 BLZF2P RAB3D FBLIM1 MCOLN3 BTF3P6 RAB29 RP11-530N7.2 PRSS22 TBC1D20 TPT1P13 AC013444.1 PAX8 ARHGEF5 DMKN IRAK2 TNFRSF10A ARHGEF16 CBS NUGGC ASIP DUXAP9 TARS1
THSD4 OCLN RP11-314N13.10 RP11-496I2.5 RP11-487E1.2 TECRP2 AQP7P1 ARHGEF28 ATP6V0E1P1 RP11-274J7.3 AK3P5 SPINT2 TRIM80P PLEKHM1 RP11-686G8.1 RP11-643A5.1 SLC4A11 VN1R35P IGF2R SFN CLDN1 NAMPT RP11-864N7.2 LA16C-4G1.4 ARHGEF35
LAMC2 ZFP64 HMOX1 ISG20 FAM209A RP11-383B24.3 RPL23AP2 NUAK2 RPL36AP41 AC133644.3 RP11-429A20.2 KLHDC7B RPS6KA1 SLC25A47P1 SLC43A1 TOP1MT TRIM25 RBBP4P6 RPS14P4 GJA9 RBCK1 CGAS LAMB3 EIF3FP1 TIMD4
SFTPA1 CFHR2 CATSPERZ PISD PPP1R15A RP11-203M5.6 RP11-295B17.6 RP11-339F13.2 GPRC5D NIPA2P4 RP11-411G7.2 RPL36AP33 RRAGC ALB RP11-93O14.1 PGPEP1 SERPIND1 MICD RP11-322N21.2 SBNO2 KCMF1 CT45A3 BOLL SLC38A2 ULBP1
FDPSP3 CXCR3 LOC102724560 WASHC5 RBPMSLP RP13-492C18.2 RRM2P4 RGS17P1 TCL1B TULP2 GNL3L PLP2 RARRES2P6 SLC25A1P1 TRIM7 ADIG PROSER2 STK10 GCNT7 LAMP3 RP11-3K24.2 ASLP1 ADAP2 FTH1P4 DNAJB6
BANF1P1 RP11-613E4.5 MTHFD1L AC008264.4 RP11-592N21.1 CYP2F1 PLEK2 SPATC1 NDUFB10P2 AIMP1P2 AC002075.3 KRT18P60 AC005105.2 C11orf91 RP11-403I13.10 RP11-349G13.2 DFFA SRGAP1 SLC23A3 IL12RB2 AC012066.1 TNFSF18 WDR45 CASR CCNJP2
SOD1P1 GARS1 NDUFA9P1 CTPS1 LBX2 DENND3 PM20D1 GUCA2B HELZ2 FGD6 OSGIN1 RP11-182I10.2 RP11-451F14.1 CPEB2 GALNS ARHGAP8 SECTM1 ACTL11P CCDC86 AL356585.1 AL356585.2 RP11-33O4.2 RP11-1021N1.1 HKDC1 PXDC1
UTP4 AARS1 PATJ KLHDC4 CT62 POU5F1P5 CLIP2 RP11-462D18.2 RELB AFAP1L1 A4GALT AC007679.4 CPSF1P1 SLC35F2 IER3 NFU1P2 DRC10 AL109923.1 PDIA4 RP11-811I15.1 CLDN11 ITCH B4GALNT3 ESYT1 MARS1

Transcription factor: KLF4 (KLF transcription factor 4)
